Organism: Mus musculus
Source: miEAA, miRPathDB GO Biological process mature

microRNAs (3):
mmu-miR-369-3p, mmu-miR-374b-5p, mmu-miR-874-3p

microRNA set: gene silencing by RNA
